Organism: Homo sapiens
Source: Enrichr library Reactome 2022
Set type: genes taking part in a curated pathway
Resource: https://reactome.org/download-data

Genes (9):
EP300, ING3, MAP2K6, PDZD2, PIP4K2A, PIP4K2B, PIP4K2C, PIP4P1, TP53

Set: PI5P Regulates TP53 Acetylation R-HSA-6811555
